Dystonia_Superpanel
Homo sapiens, PanelApp Australia gene panels (green: diagnostic grade; amber: borderline; red: low evidence)

Parent terms: is a Neurology and neurodevelopmental disorders

Genes on the panel (219):
- ABAT: amber, (biallelic; GABA-transaminase deficiency, MIM# 613163; intellectual disability) PMID:30617166
- ACBD6: green, (biallelic; Neurodevelopmental disorder with progressive movement abnormalities, MIM# 620785) PMID:37951597
- ACTB: green, (monoallelic; Baraitser-Winter syndrome 1, 243310; Dystonia, juvenile-onset, 607371) PMID:29788902 PMID:28487785
- ADAR: green, (biallelic; dystonia; Aicardi-Goutieres syndrome 6, 615010)
- ADCY5: green, (both monoallelic and biallelic; Dyskinesia, familial, with facial myokymia, MIM# 606703; MONDO:0011707) PMID:22782511 PMID:24700542
- AFG2B: green, (biallelic; Neurodevelopmental disorder with hearing loss and spasticity, MIM# 619616) PMID:34626583
- AFG3L2: amber, (both monoallelic and biallelic; Spastic ataxia 5, autosomal recessive MIM#614487; Early-onset dystonia) PMID:22964162 PMID:16541453
- ALDH5A1: green, (biallelic; Succinic semialdehyde dehydrogenase deficiency, MIM# 271980) PMID:17438226 PMID:38499966
- ALK: amber, (monoallelic; Spastic-dystonic diplegia)
- ANO3: green, (monoallelic; Dystonia 24, 615034; familial form of cranio-cervical dystonia) PMID:33388357
- AOPEP: green, (biallelic; Dystonia 31, MIM#	619565) PMID:34596301
- APTX: green, (biallelic; Ataxia-oculomotor apraxia type 1; Dystonia) PMID:15876520
- ARFGEF3 (ARFGEF family member 3): amber, (monoallelic; Dystonia, MONDO:0044807, ARFGEF3-related)
- ARSA: green, (biallelic; Metachromatic leukodystrophy, MIM#250100)
- ARX: green, (x-linked; Partington syndrome, MIM# 309510; Dystonia) PMID:11889467 PMID:15200506
- ATAD1: green, (biallelic; Hyperekplexia 4, MIM#618011) PMID:28180185 PMID:29390050
- ATM: green, (biallelic; Ataxia telangiectasia; Dystonia)
- ATP13A2: green, (biallelic; Kufor-Rakeb syndrome MIM#606693) PMID:21094623 PMID:20853184
- ATP1A2: green, (unknown)
- ATP1A3: green, (monoallelic; ATP1A3-associated neurological disorder, MONDO:0700002); (monoallelic; ATP1A3-associated neurological disorder, MONDO:0700002) PMID:15260953 PMID:17282997
- ATP2B2: green, (monoallelic; Neurodevelopmental Disorder, MONDO:0700092, ATP2B2-related)
- ATP5F1A: green, (monoallelic; Mitochondrial complex V (ATP synthase) deficiency, nuclear type 4A (MIM#620358), AD) PMID:34483339 PMID:34954817
- ATP5F1B: amber, (monoallelic; Inherited dystonia, MONDO:0044807, ATP5B-related) PMID:36860166
- ATP5MC3: green, (monoallelic; Dystonia, early-onset, and/or spastic paraplegia, MIM#	619681) PMID:34636445 PMID:34954817
- ATP7B: green, (biallelic; Wilson disease, MIM# 277900; Dystonia) PMID:32662046 | amber, (biallelic; Wilson disease, MIM# 277900) PMID:32662046
- AUH: green, (biallelic; 3-Methylglutaconic aciduria type 1; Dystonia)
- BCAP31: green, (x-linked; Deafness, dystonia and cerebellar hypomyelination, MIM#300475) PMID:24011989 PMID:28332767
- C19orf12 (chromosome 19 open reading frame 12): green, (both monoallelic and biallelic; neurodegeneration with brain iron accumulation 4 MONDO:0013674) PMID:21981780 PMID:22508347
- CACNA1A: green, (unknown); (monoallelic; Episodic ataxia, type 2 MIM#108500; Spinocerebellar ataxia 6 MIM#183086) PMID:25468264 PMID:23441182
- CACNA1B: red, (monoallelic; Myoclonus-dystonia syndrome MONDO:0000903) PMID:25296916 PMID:26157024
- CACNA1G: green, (monoallelic; Spinocerebellar ataxia 42, early-onset, severe, with neurodevelopmental deficits, MIM#	618087) PMID:29878067
- CACNA1S: green, (monoallelic; Hypokalemic periodic paralysis, type 1, MIM# 170400) PMID:11591859
- CACNB4: amber, (monoallelic; Episodic ataxia, type 5, MIM#613855) PMID:10762541 PMID:9628818
- CAMK4 (calcium/calmodulin dependent protein kinase IV): green, (monoallelic; Intellectual disability; Autism) PMID:30262571 PMID:33098801
- CASR: green, (both monoallelic and biallelic; Hypocalciuric hypercalcemia, type I, MIM#	145980; Hypocalciuric Hypercalcemic) PMID:34913197
- CHD8: amber, (monoallelic; Neurodevelopmental disorder, CHD8-related, MIM#615032; Dystonia) PMID:34415117
- CHMP2B: red, (monoallelic; familial frontotemporal lobar degeneration (ALS17); Frontotemporal dementia and/or amyotrophic lateral sclerosis 1) PMID:20301378
- CIZ1: amber, (monoallelic; Dystonia 23, 614860) PMID:27163549 PMID:29154038
- CLCN1: green, (both monoallelic and biallelic; Myotonia congenita, dominant, MIM#	160800; Myotonia congenita, recessive, MIM#	255700)
- CLDN5: green, (monoallelic; Syndromic disorder, MONDO:0002254, CLDN5-related; familial migraine) PMID:35714222 PMID:36825455
- CLN3: green, (biallelic; Ceroid lipofuscinosis, neuronal, 3	204200) PMID:19353721
- COASY: green, (biallelic; neurodegeneration with brain iron accumulation 6, MONDO:0014290; Neurodegeneration with brain iron accumulation 6 615643) PMID:23447832 PMID:24360804
- COL6A3: amber, (biallelic; Dystonia 27, MIM#616411) PMID:26004199 PMID:32037012
- COQ8A: green, (biallelic; Coenzyme Q10 deficiency, primary, 4, MIM#	612016) PMID:32337771
- CP: green, (biallelic; Aceruloplasminaemia, MIM#604290)
- CYP27A1: green, (biallelic; Cerebrotendinous xanthomatosis, MIM# 213700; Cholestanol storage disease) PMID:19373932 PMID:21531161
- DCAF17: green, (biallelic; Woodhouse-Sakati syndrome MONDO:0009419; Dystonia) PMID:18175354 PMID:36185913
- DCTN1: red, (monoallelic; Perry syndrome MIM#168605) PMID:24343258
- DDC: green, (biallelic; Aromatic L-amino acid decarboxylase deficiency, 608643; Dystonia) PMID:20505134
- DLAT: green, (biallelic; Pyruvate dehydrogenase E2 deficiency, MIM# 245348; Episodic dystonia (Exercise induced or without clear trigger)) PMID:20022530 PMID:29093066; (biallelic; Pyruvate dehydrogenase E2 deficiency 245348; Dystonia) PMID:39007626 PMID:20022530
- DNAJC12: green, (biallelic; Hyperphenylalaninemia, mild, non-BH4-deficient, 617384)
- DRD2: amber, (monoallelic; Combined dystonia, MONDO:0020065, DRD2-related; dystonia) PMID:33200438
- EARS2 (glutamyl-tRNA synthetase 2, mitochondrial): red, (biallelic; Combined oxidative phosphorylation deficiency 12 MIM#614924) PMID:22492562
- ECHS1: green, (biallelic; Mitochondrial short-chain enoyl-CoA hydratase 1 deficiency, MIM# 616277; paroxysmal dyskinesia (isolated or with other features of a mitochondrial disease)) PMID:27090768 PMID:28039521; (biallelic; Mitochondrial short-chain enoyl-CoA hydratase 1 deficiency, MIM#	616277) PMID:32677093 PMID:32858208; (biallelic; Mitochondrial short-chain enoyl-CoA hydratase 1 deficiency 616277; Dystonia) PMID:32858208
- EIF2AK2: green, (both monoallelic and biallelic; Dystonia 33, MIM# 619687); (monoallelic; Intellectual disability; white matter abnormalities) PMID:33236446 PMID:33866603
- EIF4A2: green, (monoallelic; Neurodevelopmental disorder with hypotonia and speech delay, with or without seizures, MIM# 620455) PMID:37485550
- FA2H: green, (biallelic; Dystonia; Spastic paraplegia 35, autosomal recessive 612319) PMID:19068277 PMID:20104589
- FBXL4: amber, (biallelic; Mitochondrial DNA depletion syndrome 13 (encephalomyopathic type) MIM#615471)
- FBXO28: green, (monoallelic; Developmental and epileptic encephalopathy 100, MIM# 619777) PMID:33280099
- FBXO7: green, (biallelic; juvenile parkinsonism; Dystonia)
- FITM2: green, (biallelic; Siddiqi syndrome MIM#618635; dystonia) PMID:28067622 PMID:30214770
- FOXG1 (forkhead box G1): green, (monoallelic; Rett syndrome, congenital variant; Dystonia) PMID:27029630
- FTL: green, (monoallelic; Neurodegeneration with brain iron accumulation 3, MIM# 606159) PMID:11438811 PMID:15099026
- FUCA1: green, (biallelic; Fucosidosis, MIM#230000) PMID:31064022
- GABRB2: green, (monoallelic; epileptic encephalopathy, infantile or early childhood, 2 MONDO:0020631) PMID:38996765
- GABRB3: green, (monoallelic; Developmental and epileptic encephalopathy 43 MIM#617113) PMID:37647766
- GALT: green, (biallelic; Galactosemia,	MIM#230400) PMID:30718057
- GAMT: green, (biallelic; Cerebral creatine deficiency syndrome 2 MIM#612736) PMID:19027335 PMID:33996490
- GBA1: green, (biallelic; Gaucher disease, type III, MIM#	231000) PMID:27789132
- GCDH: green, (biallelic; glutaryl-CoA dehydrogenase deficiency MONDO:0009281) PMID:32777384 PMID:21912879
- GCH1: green, (both monoallelic and biallelic; Dystonia, DOPA-responsive, with or without hyperphenylalaninemia, MIM# 128230) PMID:7874165 PMID:11113234; (both monoallelic and biallelic; Dopa-responsive dystonia; exercise-induced dystonia)
- GJC2: green, (biallelic; Leukodystrophy, hypomyelinating, 2, MIM#	608804) PMID:15192806 PMID:18094336
- GLB1: green, (biallelic; GM1 gangliosidosis type 3 MONDO:0009262) PMID:24156116 PMID:35937492
- GLRA1: green, (both monoallelic and biallelic; Hyperekplexia 1, MIM# 149400) PMID:8298642 PMID:16832093
- GLRB: green, (biallelic; Hyperekplexia 2, MIM# 614619) PMID:21391991 PMID:11929858
- GM2A: green, (biallelic; GM2-gangliosidosis, AB variant, MIM#272750)
- GNAL (G protein subunit alpha L): green, (monoallelic; Dystonia 25, MIM# 615073; MONDO:0014033) PMID:23222958 PMID:33175450
- GNAO1: green, (monoallelic; Epileptic encephalopathy, early infantile, 17; Neurodevelopmental disorder with involuntary movements) PMID:28747448 PMID:30682224; (monoallelic; Neurodevelopmental disorder with involuntary movements, 617493) PMID:28747448 PMID:30682224
- GNB1: green, (monoallelic; Mental retardation, autosomal dominant 42, MIM# 616973; Myoclonus dystonia) PMID:30194818 PMID:27108799
- GRIN1: green, (both monoallelic and biallelic; Neurodevelopmental disorder with or without hyperkinetic movements and seizures, autosomal dominant, MIM# 614254; Neurodevelopmental disorder with or without hy) PMID:29365063 PMID:27164704
- GRN: green, (monoallelic; Frontotemporal lobar degeneration with ubiquitin-positive inclusions,	MIM#607485)
- GSX2: amber, (biallelic; Diencephalic-mesencephalic junction dysplasia syndrome 2	618646; Intellectual disability) PMID:31412107
- GTPBP2: green, (biallelic; Jaberi-Elahi syndrome, MIM#617988) PMID:26675814 PMID:29449720
- HACE1: amber, (biallelic; Spastic paraplegia and psychomotor retardation with or without seizures MIM#616756) PMID:26424145 PMID:26437029
- HIBCH: green, (biallelic; 3-hydroxyisobutryl-CoA hydrolase deficiency, MIM#	250620) PMID:26026795 PMID:25251209; (biallelic; 3-hydroxyisobutryl-CoA hydrolase deficiency, MIM# 250620; Paroxysmal dyskinesia (exercise induced or without clear trigger)
- HPCA: green, (biallelic; Dystonia 2, torsion, autosomal recessive, 224500; MONDO:0009141) PMID:25799108 PMID:30991467
- HPRT1: green, (x-linked; Lesch-Nyhan syndrome; Dystonia) PMID:20301328
- HTRA2: green, (biallelic; 3-methylglutaconic aciduria type 8 MONDO:0044723) PMID:27208207 PMID:27696117
- IMPDH2: green, (monoallelic; Neurodevelopmental disorder with dystonia)
- IRF2BPL: green, (monoallelic; Neurodevelopmental disorder with regression, abnormal movements, loss of speech, and seizures 618088) PMID:30166628
- JPH3: amber, (both monoallelic and biallelic; paroxysmal dystonia, intellectual disability)
- KCNA1: green, (unknown)
- KCNA2: green, (monoallelic; Episodic ataxia; Epileptic encephalopathy, early infantile, 32, MIM# 616366) PMID:27733563 PMID:27543892
- KCNJ10: green, (both monoallelic and biallelic; Paroxysmal dyskinesia, MONDO:0015427, KCNJ10-related) PMID:38979912 PMID:38436103
- KCNJ2: green, (unknown)
- KCNMA1: green, (monoallelic; Paroxysmal nonkinesigenic dyskinesia, 3, with or without generalized epilepsy MIM#609446) PMID:26195193 PMID:15937479; (monoallelic; Paroxysmal nonkinesigenic dyskinesia, 3, with or without generalized epilepsy, MIM# 609446) PMID:15937479 PMID:26195193
- KCNN2: green, (monoallelic; Dystonia 34, myoclonic, MIM#619724; Neurodevelopmental disorder with or without variable movement or behavioural abnormalities, MIM#619725) PMID:32212350 PMID:33242881
- KCNQ2: green, (unknown) | amber, (monoallelic; Epileptic encephalopathy, early infantile, 7 MIM#613720) PMID:12742592 PMID:32585800
- KCNQ3: green, (monoallelic; Seizures, benign neonatal, 2, MIM# 121201) PMID:33337327 PMID:25524373
- KCTD17: green, (monoallelic; Dystonia 26, myoclonic MIM#616398) PMID:25983243 PMID:30642807
- KGD4: amber, (biallelic; Leigh syndrome - MONDO:0009723, MRPS36/KGD4-related) PMID:38685873
- KIF1A: green, (monoallelic; Dystonia; spastic paraplegia) PMID:32096284 PMID:32935419
- KIF1C: amber, (biallelic; Spastic ataxia 2, autosomal recessive, MIM#	611302) PMID:31413903
- KMT2B: green, (monoallelic; early-onset dystonia; Dystonia 28, childhood-onset 617284) PMID:27839873 PMID:27992417
- L2HGDH: green, (biallelic; L-2-hydroxyglutaric aciduria MIM#236792) PMID:24753671 PMID:18780161
- MAPT: amber, (biallelic; Dementia, frontotemporal, with or without parkinsonism MIM#600274) PMID:17319286 PMID:15883319
- MARS2: green, (biallelic; Spastic ataxia 3, autosomal recessive MIM#611390) PMID:16672289 PMID:22448145
- MAT1A: red, (biallelic; Methionine adenosyltransferase deficiency, autosomal recessive MIM#250850) PMID:8770875
- MECR: green, (biallelic; Dystonia, childhood-onset, with optic atrophy and basal ganglia abnormalities, MIM# 617282; MONDO:0015003) PMID:27817865 PMID:33401012
- MED27: green, (biallelic; Intellectual disability; cerebellar hypoplasia) PMID:33443317
- MMADHC (metabolism of cobalamin associated D): red, (biallelic; Homocystinuria, cblD type, variant 1 MIM#277410) PMID:15292234 PMID:18385497
- MOGS: red, (biallelic; Congenital disorder of glycosylation, type IIb, MIM# 606056) PMID:33058492
- MPV17: red, (biallelic; Mitochondrial DNA depletion syndrome 6 (hepatocerebral type) MIM#256810) PMID:29282788
- MYORG: green, (biallelic; Basal ganglia calcification, idiopathic, 7, autosomal recessive, OMIM #618317; paroxysmal dyskinesia) PMID:34346093 PMID:34783389
- NAA15 (N-alpha-acetyltransferase 15, NatA auxiliary subunit): green, (monoallelic; dystonia; neurodevelopmental delay) PMID:38380600
- NACC1: green, (monoallelic; chorea; dystonia) PMID:38698576
- NBEA (neurobeachin): amber, (monoallelic; Neurodevelopmental disorder with or without early-onset generalized epilepsy, MIM# 619157; Paroxysmal Kinesigenic Dyskinesia) PMID:33692494
- NIT1: green, (biallelic; Brain small vessel disease 4, MIM# 621313) PMID:38430071
- NKX2-1: green, (monoallelic; Chorea, hereditary benign MIM#118700; Choreoathetosis, hypothyroidism, and neonatal respiratory distress MIM#610978) PMID:24714694 PMID:30186310
- NKX6-2: green, (biallelic; Spastic ataxia 8, autosomal recessive, with hypomyelinating leukodystrophy MIM#617560) PMID:30285346 PMID:28575651
- NPC1: green, (biallelic; Niemann-Pick disease, type C1 MONDO:0009757) PMID:12555942 PMID:20301473
- NPC2: green, (biallelic; Niemann-Pick disease, type C2 MONDO:0011873; Dystonia) PMID:34993563 PMID:17470133
- NR4A2: green, (monoallelic; Intellectual developmental disorder with language impairment and early-onset DOPA-responsive dystonia-parkinsonism, MIM# 619911) PMID:31922365
- NUP54: amber, (biallelic; Dystonia 37, early-onset, with striatal lesions, MIM# 620427; Early onset dystonia) PMID:36333996
- OPA3: green, (biallelic; 3-methylglutaconic aciduria, type III, MIM# 258501; developmental delay, hypotonia) PMID:20301646 PMID:7510656
- PAH (phenylalanine hydroxylase): green, (biallelic; Phenylketonuria MIM#261600)
- PANK2: green, (biallelic; pantothenate kinase-associated neurodegeneration MONDO:0009319; Dystonia) PMID:15911822
- PARK7: green, (biallelic; Parkinson disease 7, autosomal recessive early-onset	MIM#606324) PMID:29644727
- PCCA: green, (biallelic; Propionicacidemia, MIM#	606054) PMID:30879957
- PCCB: green, (biallelic; Propionicacidemia, MIM#	606054) PMID:30879957
- PDE10A: green, (biallelic; Early onset chorea without epilepsy; infantile onset limb and orofacial dyskinesia (OMIM 616921))
- PDE1B: green, (biallelic; Complex neurodevelopmental disorder with motor features, MONDO:0100516, PDE1B-related) PMID:40492975
- PDE2A: green, (biallelic; Paroxysmal dyskinesia; Intellectual developmental disorder with paroxysmal dyskinesia or seizures, MIM# 619150) PMID:32467598 PMID:32196122
- PDGFB: green, (monoallelic; Basal ganglia calcification, idiopathic, 5 615483); (monoallelic; Basal ganglia calcification, idiopathic, 5, MIM# 615483; Paroxysmal nonkinesigenic dyskinesia) PMID:28556368 PMID:32443735
- PDGFRB: red, (monoallelic; Basal ganglia calcification, idiopathic, 4, MIM# 615007) PMID:24518837
- PDHA1 (pyruvate dehydrogenase E1 subunit alpha 1): green, (x-linked; Pyruvate dehydrogenase E1-alpha deficiency, MIM# 312170; Paroxysmal dyskinesia (exercise induced or without clear trigger) PMID:20002125 PMID:22079328; (x-linked; Pyruvate dehydrogenase E1-alpha deficiency MIM#312170) PMID:20002125
- PDHX: green, (biallelic; Lacticacidemia due to PDX1 deficiency	MIM#245349) PMID:20002125 PMID:16566017; (biallelic; Lactic acidemia due to PDX1 deficiency, MIM# 245349; episodic dystonia) PMID:16566017 PMID:20002125
- PINK1: green, (biallelic; Parkinson disease 6, early onset; Dystonia)
- PLA2G6: green, (biallelic; Parkinson disease 14, autosomal recessive 612953; PLA2G6-associated neurodegeneration)
- PLP1: red, (x-linked; Pelizaeus-Merzbacher disease MIM#312080) PMID:30046645 PMID:19396823
- PNKD: green, (monoallelic; Paroxysmal nonkinesigenic dyskinesia 1, MIM# 118800); (monoallelic; Paroxysmal nonkinesigenic dyskinesia 1, MIM# 118800; MONDO:0007326) PMID:15262732 PMID:15496428
- PNKP: green, (biallelic; Ataxia-oculomotor apraxia 4, MIM#	616267) PMID:28552035 PMID:25728773
- PNPLA8: green, (biallelic; Complex neurodevelopmental disorder, MONDO:0100038, PNPLA8-related)
- PODXL: red, (biallelic; juvenile-onset Parkinson disease) PMID:26864383
- POLR3A (RNA polymerase III subunit A): green, (biallelic; POLR3A-related disorder MONDO:0700276) PMID:32600288 PMID:32373668
- PRKN: green, (biallelic; juvenile parkinsonism/dystonia; Parkinson disease, juvenile, type 2) | amber, (biallelic; Parkinson disease, juvenile, type 2 MIM#600116; paroxysmal exercise induced dyskinesia) PMID:37205242
- PRKRA: green, (biallelic; Dystonia 16, MIM# 612067; MONDO:0012789) PMID:18243799 PMID:25142429
- PRRT2: green, (monoallelic; Episodic kinesigenic dyskinesia 1, MIM# 128200; MONDO:0007494) PMID:22101681 PMID:22120146; (both monoallelic and biallelic; PRRT2-associated paroxysmal movement disorder MONDO:0100556) PMID:33126500
- PSEN1: green, (monoallelic; Frontotemporal dementia, MIM# 600274; Dystonia) PMID:28664294 PMID:12810495
- PTS: green, (biallelic; Hyperphenylalaninemia, BH4-deficient, A, 261640; 6-Pyruvoyltetrahydropterin Synthase Deficiency)
- QDPR: green, (biallelic; Hyperphenylalaninemia, BH4-deficient, C, 261630; Dihydropteridine reductase deficiency)
- RELN: red, (monoallelic; Myoclonus-dystonia syndrome MONDO:0000903) PMID:32334381 PMID:25648840
- RHOBTB2: green, (monoallelic; Epileptic encephalopathy, early infantile, 64, MIM#	618004; Dystonia, hypertonia, movement disorder); (monoallelic; Epileptic encephalopathy, early infantile, 64, MIM#	618004; Paroxysmal movement disorder)
- RNASEH2A: red, (biallelic; Aicardi-Goutieres syndrome 4 MIM#610333) PMID:20131292
- RNASEH2B: green, (biallelic; Aicardi-Goutieres syndrome 2 MIM#610181) PMID:20131292 PMID:26860721
- RNASEH2C: green, (biallelic; Aicardi-Goutieres syndrome 3 MIM#610329) PMID:20131292 PMID:23322642
- RNU7-1 (RNA, U7 small nuclear 1): green, (biallelic; Aicardi-Goutieres syndrome 9, MIM# 619487) PMID:33230297
- SAMHD1: amber, (biallelic; Aicardi-Goutieres syndrome 5 MIM#612952) PMID:20131292
- SCN1A: green, (unknown)
- SCN2A: green, (unknown)
- SCN4A: green, (unknown)
- SCN8A: green, (monoallelic; Complex neurodevelopmental disorder MONDO:0100038) PMID:26677014 PMID:29356177
- SERAC1: green, (biallelic; 3-MEthylGlutaconic aciduria, Dystonia-Deafness, Hepatopathy, Encephalopathy, Leigh-like syndrome; 3-methylglutaconic aciduria with deafness, encephalopathy, and)
- SETX: green, (biallelic; Spinocerebellar ataxia, autosomal recessive, with axonal neuropathy 2, MIM#	606002) PMID:19696032
- SGCE (sarcoglycan epsilon): green, (monoallelic; Dystonia-11, myoclonic, MIM# 159900; MONDO:0008044) PMID:11528394 PMID:12821748
- SHQ1: green, (biallelic; Dystonia 35, childhood-onset , MIM# 619921; Neurodevelopmental disorder with dystonia and seizures, MIM# 619922) PMID:34542157 PMID:29178645; (biallelic; Dystonia 35, childhood-onset , MIM# 619921) PMID:34542157 PMID:37475611 | amber, (biallelic; Neurodevelopmental disorder with dystonia and seizures, MIM# 619922) PMID:36847845
- SLC16A2: green, (x-linked; Allan-Herndon-Dudley syndrome, MIM# 300523; paroxysmal dyskinesia (passive movement trigger)) PMID:15980113 PMID:31410843; (x-linked; Allan-Herndon-Dudley syndrome, MIM# 300523) PMID:15980113 PMID:31410843
- SLC18A2: green, (biallelic; Parkinsonism-dystonia, infantile, 2, MIM#	618049) PMID:23363473 PMID:31240161
- SLC19A3: green, (biallelic; Thiamine metabolism dysfunction syndrome 2 (biotin- or thiamine-responsive encephalopathy type 2) 607483; Dystonia)
- SLC1A3: green, (monoallelic; Episodic ataxia, type 6, MIM# 612656) PMID:19139306 PMID:16116111
- SLC20A2: green, (monoallelic; Basal ganglia calcification, idiopathic, 1 213600; Dystonia) PMID:22327515 PMID:23334463 | red, (monoallelic; Basal ganglia calcification, idiopathic, 1, MIM# 213600; Paroxysmal kinesigenic dyskinesia) PMID:22327515 PMID:23334463
- SLC2A1: green, (monoallelic; Dystonia 9, MIM# 601042; MONDO:0010983); (monoallelic; GLUT1 deficiency syndrome MONDO:0000188) PMID:18451999 PMID:34279792
- SLC30A10: green, (biallelic; Dystonia/Parkinsonism, Hypermanganesemia, Polycythemia, and Chronic Liver Disease; Hypermanganesemia with dystonia, polycythemia, and cirrhosis, 613280)
- SLC30A9: green, (biallelic; Birk-Landau-Perez syndrome	(MIM#617595)) PMID:37041080
- SLC39A14: green, (biallelic; Hypermanganesemia with dystonia 2 617013)
- SLC6A3: green, (biallelic; Dopamine transporter deficiency; Parkinsonism-dystonia, infantile, 613135)
- SLC6A5: green, (both monoallelic and biallelic; Hyperekplexia 3, MIM# 614618) PMID:31604777 PMID:30847549
- SNORD118 (small nucleolar RNA, C/D box 118): green, (biallelic; Leukoencephalopathy, brain calcifications, and cysts MIM#614561) PMID:27571260
- SPR: green, (both monoallelic and biallelic; Dystonia, dopa-responsive, due to sepiapterin reductase deficiency, MIM# 612716; MONDO:0012994) PMID:11443547 PMID:18502672 | amber, (biallelic; Dopa-responsive dystonia due to sepiapterin reductase deficiency MONDO:0012994) PMID:32591469
- SQSTM1: green, (biallelic; Neurodegeneration with ataxia, dystonia, and gaze palsy, childhood-onset, MIM# 617145)
- SUCLA2: green, (biallelic; Mitochondrial DNA depletion syndrome 5 (encephalomyopathic with or without methylmalonic aciduria); Dystonia)
- SUOX: green, (biallelic; Sulfite oxidase deficiency MIM#272300) PMID:9600976 PMID:28933809
- SURF1: green, (biallelic; Leigh syndrome, due to COX IV deficiency, MIM#	256000) PMID:19780766
- SYNJ1: green, (biallelic; juvenile Parkinsonism; Parkinson disease 20, early-onset)
- SYT1: green, (monoallelic; Baker-Gordon syndrome MIM#618218) PMID:30107533
- TBC1D24: green, (biallelic; Epilepsy, rolandic, with proxysmal exercise-induce dystonia and writer's cramp, MIM# 608105; Episodic dystonia (Exercise induced or without clear trigger))
- TH: green, (biallelic; Segawa syndrome, recessive, MIM# 605407; MONDO:0011551)
- THAP1: green, (both monoallelic and biallelic (but biallelic mutations cause a more severe disease form); Dystonia 6, torsion, 602629; Dystonia) PMID:21793105 PMID:22377579
- TIMM8A: green, (x-linked; Deafness-Dystonia-Optic Neuronopathy Syndrome; Mohr-Tranebjaerg syndrome, MIM# 304700) PMID:11803487 PMID:11405816
- TMEM151A: green, (monoallelic; Paroxysmal Kinesigenic Dyskinesia; episodic kinesigenic dyskinesia MONDO:0044202) PMID:34820915 PMID:34518509
- TNPO2: green, (monoallelic; Intellectual developmental disorder with hypotonia, impaired speech, and dysmorphic facies, MIM#	619556) PMID:34314705
- TOR1A: green, (monoallelic; Autosomal dominant or sporadic dystonia (DYT1); Early-Onset Primary Dystonia) PMID:9288096 PMID:19955557
- TOR1AIP1: red, (biallelic; Dystonia, cerebellar atrophy, and cardiomyopathy) PMID:25425325
- TPK1: green, (biallelic; Thiamine metabolism dysfunction syndrome 5 (episodic encephalopathy type); Dystonia)
- TREX1: green, (both monoallelic and biallelic; Aicardi-Goutieres syndrome 1, dominant and recessive MIM#225750) PMID:20131292
- TRPM3: green, (monoallelic; Neurodevelopmental disorder with hypotonia, dysmorphic facies, and skeletal anomalies, with or without seizures, MIM# 620224) PMID:31278393 PMID:35146895
- TSPOAP1: green, (biallelic; Dystonia 22, MIM# 620453) PMID:33539324
- TUBB4A: green, (monoallelic; hereditary whispering dysphonia; Dystonia 4, torsion, autosomal dominant, 128101) PMID:23424103 PMID:23595291
- UBR4: red, (monoallelic; early onset episodic ataxia; nystagmus) PMID:23982692 PMID:29062094
- UBTF (upstream binding transcription factor): green, (monoallelic; Neurodegeneration, childhood-onset, with brain atrophy, MIM# 617672; MONDO:0044701) PMID:28777933 PMID:29300972
- UNC80 (unc-80 subunit of NALCN channel complex): red, (biallelic; Hypotonia, infantile, with psychomotor retardation and characteristic facies 2, MIM# 616801; MONDO:0014777) PMID:26545877
- VAC14: green, (biallelic; Striatonigral degeneration, childhood-onset 617054)
- VAMP1: amber, (monoallelic; Spastic ataxia 1, autosomal dominant, MIM#	108600) PMID:22958904
- VAMP2 (vesicle associated membrane protein 2): green, (monoallelic; Neurodevelopmental disorder with hypotonia and autistic features with or without hyperkinetic movements 618760; Dystonia) PMID:30929742
- VPS11 (VPS11 core subunit of CORVET and HOPS complexes): red, (biallelic; Dystonia 32, MIM# 619637; Dystonia, adult-onset) PMID:33452836
- VPS13A: green, (biallelic; complex parkinsonism; Choreoacanthocytosis 200150)
- VPS13D: green, (biallelic; Spinocerebellar ataxia, autosomal recessive 4, MIM#	607317) PMID:29604224 PMID:29518281
- VPS16: green, (monoallelic; Dystonia 30, MIM#619291) PMID:32808683; (monoallelic; Dystonia 30, MIM#619291) PMID:33482438 PMID:33497487
- VPS37A: red, (biallelic; Spastic paraplegia 53, autosomal recessive MIM#614898) PMID:22717650
- VPS41: green, (biallelic; Spinocerebellar ataxia-29 (SCAR29), MIM#619389; Progressive neurodevelopmental disorder with ataxia, hypotonia, dystonia, intellectual disability and speech del) PMID:32808683 PMID:33764426
- VPS4A: green, (monoallelic; CIMDAG syndrome MIM# 619273) PMID:33186543 PMID:33186545
- WARS2: green, (biallelic; Parkinsonism-dystonia 3, childhood-onset, MIM# 619738; Neurodevelopmental disorder, mitochondrial, with abnormal movements and lactic acidosis, with or without ) PMID:29120065 PMID:31970218
- WDR45: green, (x-linked; Neurodegeneration with brain iron accumulation 5 300894; beta-propeller protein-associated neurodegeneration)
- WDR73: green, (biallelic; Galloway-Mowat syndrome 1, 251300)
- XK: green, (x-linked; McLeod syndrome with or without chronic granulomatous disease MIM#300842) PMID:11761473
- XPR1: amber, (biallelic; Basal ganglia calcification, idiopathic, 6, MIM# 616413; brain calcification) PMID:33433330
- YIF1B: green, (biallelic; Kaya-Barakat-Masson syndrome, MIM# 619125; Central hypotonia) PMID:32006098 PMID:26077767
- YY1: green, (monoallelic; Gabriele-de Vries syndrome 617557)
- ZNF526: green, (biallelic; Dentici-Novelli neurodevelopmental syndrome, MIM# 619877) PMID:21937992 PMID:25558065
